Organism: Homo sapiens
Source: PTMsigDB
Category: disease-associated sites curated by PhosphoSitePlus

Proteins with sites that go up (7):
- EIF2S1 (eukaryotic translation initiation factor 2 subunit alpha): S52 up; PMID 33705388
- FUS (FUS DNA/RNA binding protein): K510-ac up
- GFAP (glial fibrillary acidic protein): K95-ac up; K154-ac up; K189-ac up; K228-ac up; K339-ac up; K260-ac up
- HIPK2 (homeodomain interacting protein kinase 2): S359 up; T360 up; PMID 27321923
- MAPT (microtubule associated protein tau): S262 up; T181 up; T175 up; T231 up; S396 up; S404 up; S422 up; PMID 8858002, 19046355, 29298849
- MARK2 (microtubule affinity regulating kinase 2): T596 up; PMID 33705388
- TARDBP (TAR DNA binding protein): S410 up; S379 up; S409 up; S403 up; S404 up; K145-ac up; S369 up; PMID 18546284, 18656473, 19235466, 19125255, 27321923, 25556531 and 6 more

Signature: ALS
